Disease: Leukoplakia
Species: Homo sapiens
Database: Rat Genome Database disease ontology annotations
Description: A white patch lesion found on a MUCOUS MEMBRANE that cannot be scraped off. Leukoplakia is generally considered a precancerous condition, however its appearance may also result from a variety of HEREDITARY DISEASES.
Identifier: DOID:9005065
Synonyms: Leukokeratoses; Leukokeratosis; Leukoplakias; Leukoplakic Lesion; Leukoplakic Lesions
Parent terms: is a pre-malignant neoplasm; is a Anatomical Pathological Conditions
Child terms with annotated genes: oral mucosa leukoplakia (18)
Evidence codes: EXP inferred from experiment; IAGP association of genotype and phenotype

Genes annotated directly (3):
- CTTN (cortactin): EXP from CTD PMID:27148699
- GSTM1 (glutathione S-transferase mu 1): IAGP PMID:14735473
- GSTT1 (glutathione S-transferase theta 1): IAGP PMID:16475728

Further genes annotated to more specific terms (16):
ATM, AXIN2, BCL2, CDKN1A, DKC1, ERCC2, H2AX, NAT2, POT1, PTGS2, SDHA, SNAI1, TINF2, TP53, XRCC1, ZCCHC8
